glycine-gated chloride channel complex
Homo sapiens, Enrichr library Jensen COMPARTMENTS

Set type: proteins located in a subcellular compartment
Resource: http://compartments.jensenlab.org/

Genes (10):
HTR7, LEO1, CBX1, GLRB, KDR, GLRA1, HTR4, HTR3A, SLC6A5, TNF
